Organism: Mus musculus
Source: RegNetwork

Targets (4):
Grb2, Ywhae, Rpgrip1l, Irs1

Regulator: Ybx1 (Y box protein 1)
